Organism: Mus musculus
Source: MSigDB 2026.2.Mm, Mammalian Phenotype Ontology

Members (62):
- Itga4 (integrin alpha 4)
- Erf (Ets2 repressor factor)
- Hnrnpu (heterogeneous nuclear ribonucleoprotein U)
- Setd2 (SET domain containing 2)
- Cep20 (centrosomal protein 20)
- Ddx11 (DEAD/H box helicase 11)
- Ccnf (cyclin F)
- Pten (phosphatase and tensin homolog)
- Rps6ka6 (ribosomal protein S6 kinase A6)
- Slc30a9 (solute carrier family 30 (zinc transporter), member 9)
- Usp9x (ubiquitin specific peptidase 9, X chromosome)
- Tpt1 (tumor protein, translationally-controlled 1)
- Gtf2i (general transcription factor II I)
- Hira (histone cell cycle regulator)
- Fn1 (fibronectin 1)
- Supt20 (SPT20 SAGA complex component)
- Zfp36l1 (zinc finger protein 36, C3H type-like 1)
- Dnmt3l (DNA methyltransferase 3-like)
- Dnajb6 (DnaJ heat shock protein family (Hsp40) member B6)
- Hgs (HGF-regulated tyrosine kinase substrate)
- Chm (CHM Rab escort protein)
- Fgfr2 (fibroblast growth factor receptor 2)
- Furin (furin, paired basic amino acid cleaving enzyme)
- Mib1 (MIB E3 ubiquitin protein ligase 1)
- Ptk2 (PTK2 protein tyrosine kinase 2)
- Kdr (kinase insert domain protein receptor)
- Chp1 (calcineurin-like EF hand protein 1)
- Ccn1 (cellular communication network factor 1)
- Nr6a1 (nuclear receptor subfamily 6, group A, member 1)
- Plpp3 (phospholipid phosphatase 3)
- Slc34a2 (solute carrier family 34 (sodium phosphate), member 2)
- Nckap1 (NCK-associated protein 1)
- Tjp1 (tight junction protein 1)
- Hus1 (HUS1 checkpoint clamp component)
- Esrrb (estrogen related receptor, beta)
- Smad1 (SMAD family member 1)
- Enpp2 (ectonucleotide pyrophosphatase/phosphodiesterase 2)
- Grb2 (growth factor receptor bound protein 2)
- Dph3 (diphthamine biosynthesis 3)
- Ubr5 (ubiquitin protein ligase E3 component n-recognin 5)
- Gtf2ird1 (general transcription factor II I repeat domain-containing 1)
- Epb41l5 (erythrocyte membrane protein band 4.1 like 5)
- Zfp568 (zinc finger protein 568)
- Abi1 (abl interactor 1)
- Vcam1 (vascular cell adhesion molecule 1)
- Ipmk (inositol polyphosphate multikinase)
- Lefty2 (left-right determination factor 2)
- Itgb1 (integrin beta 1 (fibronectin receptor beta))
- Smad2 (SMAD family member 2)
- Ldb1 (LIM domain binding 1)
- Ccdc160 (coiled-coil domain containing 160)
- Kat7 (K(lysine) acetyltransferase 7)
- Cdx2 (caudal type homeobox 2)
- Tbx4 (T-box 4)
- Rtel1 (regulator of telomere elongation helicase 1)
- Tgfb1 (transforming growth factor, beta 1)
- Tenm4 (teneurin transmembrane protein 4)
- Crb2 (crumbs family member 2)
- Akap17b (A kinase anchor protein 17B)
- Gcn1 (GCN1 activator of EIF2AK4)
- Paxip1 (PAX interacting (with transcription-activation domain) protein 1)
- Foxf1 (forkhead box F1)

Gene set: MP_FAILURE_OF_CHORIOALLANTOIC_FUSION
failure to initiate and/or complete the formation of a highly vascularized extra-embryonic fetal membrane by fusion of the chorion and allantois
Exact source: MP:0009657
